# core promoter sequence-specific DNA binding (GO:0001046)

Organism: Homo sapiens
Source: miEAA, GO Annotations indirect mature

microRNAs (766):
hsa-miR-6130, hsa-miR-3175, hsa-miR-302a-5p, hsa-miR-4756-3p, hsa-miR-8074, hsa-miR-30e-5p, hsa-miR-4684-5p, hsa-miR-6767-3p, hsa-miR-6133, hsa-miR-4696, hsa-miR-6751-5p, hsa-miR-526b-3p, hsa-miR-375-3p, hsa-miR-646, hsa-miR-4252, hsa-miR-25-3p, hsa-miR-192-5p, hsa-miR-5693, hsa-miR-23b-3p, hsa-miR-4668-5p, hsa-miR-6777-5p, hsa-miR-6506-5p, hsa-miR-4267, hsa-miR-6841-3p, hsa-miR-3909,
hsa-miR-1233-5p, hsa-miR-548x-5p, hsa-miR-3618, hsa-miR-4509, hsa-miR-4795-3p, hsa-miR-6514-3p, hsa-miR-4314, hsa-miR-6749-3p, hsa-miR-6742-3p, hsa-miR-6868-3p, hsa-miR-190a-3p, hsa-miR-92a-3p, hsa-miR-4717-5p, hsa-miR-3118, hsa-miR-513b-5p, hsa-miR-5196-3p, hsa-miR-2115-3p, hsa-miR-7-5p, hsa-miR-4795-5p, hsa-miR-942-5p, hsa-miR-7-1-3p, hsa-miR-6735-5p, hsa-miR-6736-3p, hsa-miR-4768-3p, hsa-miR-4526,
hsa-miR-5586-5p, hsa-miR-6852-5p, hsa-miR-34a-5p, hsa-miR-3929, hsa-miR-449c-5p, hsa-miR-5187-5p, hsa-miR-944, hsa-miR-6731-5p, hsa-miR-208a-5p, hsa-miR-155-3p, hsa-miR-602, hsa-miR-5197-5p, hsa-miR-6895-5p, hsa-miR-548aw, hsa-miR-2115-5p, hsa-miR-4522, hsa-miR-3529-3p, hsa-miR-4653-5p, hsa-miR-548o-3p, hsa-miR-4487, hsa-let-7g-5p, hsa-miR-8053, hsa-miR-4646-5p, hsa-miR-5003-5p, hsa-miR-99a-5p,
hsa-miR-2682-5p, hsa-miR-4651, hsa-miR-544a, hsa-miR-6893-5p, hsa-miR-335-5p, hsa-miR-510-3p, hsa-miR-130b-3p, hsa-miR-3612, hsa-miR-139-5p, hsa-miR-6771-5p, hsa-miR-6887-5p, hsa-miR-548aq-5p, hsa-miR-548j-5p, hsa-miR-1207-5p, hsa-miR-623, hsa-miR-3690, hsa-miR-130a-3p, hsa-miR-559, hsa-miR-4478, hsa-miR-6785-5p, hsa-miR-586, hsa-miR-30e-3p, hsa-miR-548bb-5p, hsa-miR-200a-5p, hsa-miR-4659b-3p,
hsa-miR-320a-3p, hsa-miR-892c-5p, hsa-miR-369-3p, hsa-miR-449a, hsa-miR-6756-5p, hsa-miR-4728-5p, hsa-miR-18a-3p, hsa-miR-6820-5p, hsa-miR-7109-5p, hsa-miR-125b-1-3p, hsa-miR-6879-5p, hsa-miR-548ah-5p, hsa-miR-4328, hsa-miR-5007-5p, hsa-miR-6754-5p, hsa-miR-4691-3p, hsa-miR-8064, hsa-miR-329-3p, hsa-miR-4714-3p, hsa-miR-151a-5p, hsa-miR-4286, hsa-miR-150-5p, hsa-miR-455-3p, hsa-miR-106a-5p, hsa-miR-524-5p,
hsa-miR-4695-5p, hsa-miR-3928-5p, hsa-miR-520d-5p, hsa-miR-92b-3p, hsa-miR-7160-5p, hsa-miR-31-3p, hsa-miR-548an, hsa-miR-424-5p, hsa-miR-3934-5p, hsa-miR-6129, hsa-miR-5698, hsa-miR-503-5p, hsa-miR-548g-5p, hsa-miR-19b-2-5p, hsa-miR-149-3p, hsa-miR-4426, hsa-miR-181b-3p, hsa-miR-1343-5p, hsa-miR-3649, hsa-miR-3165, hsa-miR-6832-3p, hsa-miR-98-3p, hsa-miR-6777-3p, hsa-miR-4666a-5p, hsa-miR-6806-3p,
hsa-miR-512-5p, hsa-miR-4639-5p, hsa-miR-548ay-5p, hsa-miR-1909-3p, hsa-miR-6888-3p, hsa-let-7a-5p, hsa-miR-4723-5p, hsa-miR-16-1-3p, hsa-miR-454-3p, hsa-miR-15a-5p, hsa-miR-371a-3p, hsa-miR-659-3p, hsa-miR-215-5p, hsa-miR-30d-5p, hsa-miR-122-5p, hsa-miR-146b-5p, hsa-miR-4643, hsa-miR-204-5p, hsa-miR-627-5p, hsa-miR-6809-5p, hsa-miR-548b-5p, hsa-miR-6882-5p, hsa-miR-1226-5p, hsa-miR-6891-5p, hsa-miR-6755-3p,
hsa-miR-6875-3p, hsa-miR-548p, hsa-miR-23a-3p, hsa-miR-4256, hsa-miR-1468-3p, hsa-miR-4690-3p, hsa-miR-182-5p, hsa-miR-548av-5p, hsa-miR-19b-1-5p, hsa-miR-4659a-3p, hsa-miR-4779, hsa-miR-8075, hsa-miR-516a-5p, hsa-miR-4764-5p, hsa-miR-28-3p, hsa-miR-4520-3p, hsa-miR-7150, hsa-miR-330-3p, hsa-miR-300, hsa-miR-1323, hsa-miR-3672, hsa-miR-8081, hsa-miR-1229-3p, hsa-miR-5010-5p, hsa-let-7b-5p,
hsa-miR-6752-5p, hsa-miR-3609, hsa-miR-5580-3p, hsa-miR-1305, hsa-miR-196a-5p, hsa-miR-381-3p, hsa-miR-556-5p, hsa-miR-9-5p, hsa-miR-6086, hsa-miR-4793-3p, hsa-miR-4531, hsa-miR-4647, hsa-miR-7843-5p, hsa-miR-34b-3p, hsa-miR-1247-3p, hsa-miR-3150a-3p, hsa-miR-6848-3p, hsa-miR-324-3p, hsa-miR-3130-3p, hsa-miR-4316, hsa-miR-6507-3p, hsa-miR-1321, hsa-miR-5088-3p, hsa-miR-3197, hsa-miR-367-5p,
hsa-miR-132-3p, hsa-miR-93-5p, hsa-miR-6880-5p, hsa-miR-665, hsa-miR-31-5p, hsa-miR-6499-3p, hsa-miR-3616-3p, hsa-miR-3135a, hsa-let-7b-3p, hsa-miR-561-3p, hsa-let-7d-5p, hsa-miR-4756-5p, hsa-miR-6856-3p, hsa-miR-4306, hsa-miR-466, hsa-miR-5011-5p, hsa-miR-892b, hsa-miR-449b-5p, hsa-miR-506-5p, hsa-miR-26a-1-3p, hsa-miR-873-3p, hsa-miR-4257, hsa-miR-6860, hsa-miR-513b-3p, hsa-miR-3144-5p,
hsa-miR-4725-3p, hsa-miR-1972, hsa-miR-4662b, hsa-miR-622, hsa-miR-4433b-5p, hsa-miR-516b-3p, hsa-miR-6873-5p, hsa-miR-6800-3p, hsa-miR-4525, hsa-miR-25-5p, hsa-miR-20b-5p, hsa-miR-497-5p, hsa-miR-3121-3p, hsa-miR-4801, hsa-miR-3680-3p, hsa-miR-4672, hsa-miR-4524b-3p, hsa-let-7f-1-3p, hsa-miR-605-5p, hsa-miR-548ae-5p, hsa-miR-4716-3p, hsa-miR-19a-3p, hsa-miR-766-3p, hsa-let-7c-3p, hsa-miR-4739,
hsa-miR-3065-5p, hsa-miR-223-5p, hsa-miR-6125, hsa-miR-3620-3p, hsa-miR-8089, hsa-miR-223-3p, hsa-miR-5692b, hsa-miR-542-5p, hsa-miR-671-5p, hsa-miR-1285-3p, hsa-miR-6836-5p, hsa-miR-618, hsa-miR-1827, hsa-miR-764, hsa-miR-5582-5p, hsa-miR-148b-3p, hsa-miR-607, hsa-miR-125b-5p, hsa-miR-593-5p, hsa-miR-95-5p, hsa-miR-3921, hsa-miR-4268, hsa-miR-6511a-3p, hsa-miR-4649-3p, hsa-miR-570-3p,
hsa-miR-148a-3p, hsa-miR-1251-5p, hsa-miR-4682, hsa-miR-6127, hsa-miR-3162-5p, hsa-miR-125a-3p, hsa-miR-3664-5p, hsa-miR-548t-5p, hsa-miR-497-3p, hsa-miR-3613-3p, hsa-miR-3120-3p, hsa-miR-576-5p, hsa-miR-5189-5p, hsa-miR-548f-5p, hsa-miR-3919, hsa-miR-92b-5p, hsa-miR-4736, hsa-miR-4495, hsa-miR-378a-3p, hsa-miR-4762-5p, hsa-miR-214-5p, hsa-miR-203a-3p, hsa-miR-2355-3p, hsa-miR-5692c, hsa-miR-4665-5p,
hsa-miR-558, hsa-miR-1277-5p, hsa-miR-150-3p, hsa-miR-4803, hsa-miR-937-5p, hsa-miR-658, hsa-miR-6804-5p, hsa-miR-4432, hsa-miR-145-5p, hsa-miR-2110, hsa-miR-6769a-5p, hsa-miR-4668-3p, hsa-miR-125a-5p, hsa-miR-3674, hsa-miR-4263, hsa-miR-30a-3p, hsa-miR-451a, hsa-miR-1296-3p, hsa-miR-5002-5p, hsa-miR-30a-5p, hsa-miR-520g-3p, hsa-miR-4719, hsa-miR-4666a-3p, hsa-miR-6888-5p, hsa-miR-6822-5p,
hsa-miR-98-5p, hsa-miR-615-3p, hsa-miR-4699-3p, hsa-miR-7849-3p, hsa-miR-1304-5p, hsa-miR-34b-5p, hsa-miR-612, hsa-miR-6797-5p, hsa-miR-548v, hsa-miR-1-3p, hsa-miR-6792-5p, hsa-miR-6827-5p, hsa-miR-4517, hsa-miR-548au-5p, hsa-miR-194-5p, hsa-miR-5586-3p, hsa-miR-6837-3p, hsa-miR-8485, hsa-miR-18a-5p, hsa-miR-5197-3p, hsa-miR-638, hsa-miR-127-5p, hsa-miR-4763-3p, hsa-miR-197-3p, hsa-miR-211-5p,
hsa-miR-19b-3p, hsa-miR-4690-5p, hsa-miR-6511a-5p, hsa-miR-196b-5p, hsa-miR-6834-5p, hsa-miR-769-3p, hsa-miR-6730-3p, hsa-miR-6838-5p, hsa-miR-302c-5p, hsa-miR-8054, hsa-miR-16-2-3p, hsa-miR-106b-5p, hsa-miR-4776-5p, hsa-miR-134-5p, hsa-let-7i-5p, hsa-miR-4423-3p, hsa-miR-3164, hsa-miR-2467-3p, hsa-miR-16-5p, hsa-miR-6720-5p, hsa-miR-519d-3p, hsa-miR-22-3p, hsa-miR-4276, hsa-miR-4441, hsa-miR-92a-2-5p,
hsa-miR-505-5p, hsa-miR-4697-3p, hsa-miR-155-5p, hsa-miR-1238-3p, hsa-miR-5692a, hsa-miR-4692, hsa-miR-6820-3p, hsa-miR-649, hsa-miR-374a-5p, hsa-miR-4434, hsa-miR-377-5p, hsa-miR-6864-3p, hsa-miR-577, hsa-miR-874-3p, hsa-miR-664b-3p, hsa-miR-802, hsa-miR-605-3p, hsa-miR-1271-3p, hsa-miR-939-5p, hsa-miR-324-5p, hsa-miR-27b-5p, hsa-miR-4796-3p, hsa-miR-4282, hsa-miR-520h, hsa-miR-761,
hsa-miR-4420, hsa-miR-4308, hsa-miR-511-3p, hsa-miR-3182, hsa-miR-23c, hsa-miR-1275, hsa-miR-4428, hsa-miR-26a-5p, hsa-miR-326, hsa-miR-660-3p, hsa-miR-6763-5p, hsa-miR-8063, hsa-miR-1237-3p, hsa-miR-1193, hsa-miR-1249-5p, hsa-miR-1181, hsa-miR-504-5p, hsa-miR-519b-3p, hsa-miR-340-5p, hsa-miR-4652-3p, hsa-miR-6870-5p, hsa-miR-6856-5p, hsa-miR-103a-3p, hsa-miR-6750-5p, hsa-miR-526b-5p,
hsa-miR-2053, hsa-miR-6768-5p, hsa-miR-496, hsa-miR-548k, hsa-miR-105-5p, hsa-miR-4799-5p, hsa-miR-4644, hsa-miR-6883-5p, hsa-miR-187-5p, hsa-miR-877-5p, hsa-miR-5195-5p, hsa-let-7c-5p, hsa-miR-302f, hsa-miR-6511b-3p, hsa-miR-548au-3p, hsa-miR-1225-3p, hsa-miR-6889-5p, hsa-miR-1298-3p, hsa-miR-4480, hsa-miR-6795-5p, hsa-miR-200a-3p, hsa-miR-184, hsa-miR-30d-3p, hsa-miR-519c-3p, hsa-miR-1911-5p,
hsa-miR-34c-3p, hsa-miR-939-3p, hsa-miR-6842-5p, hsa-miR-548as-5p, hsa-miR-4766-3p, hsa-miR-100-5p, hsa-miR-183-5p, hsa-miR-4632-5p, hsa-miR-4667-5p, hsa-miR-548e-5p, hsa-miR-491-5p, hsa-let-7a-3p, hsa-miR-8087, hsa-miR-744-5p, hsa-miR-3157-5p, hsa-miR-484, hsa-miR-6808-5p, hsa-miR-6765-5p, hsa-miR-5094, hsa-miR-4507, hsa-miR-4436b-3p, hsa-miR-4797-5p, hsa-miR-6760-5p, hsa-miR-548i, hsa-miR-6778-5p,
hsa-miR-6849-3p, hsa-miR-4521, hsa-miR-30b-5p, hsa-miR-10b-3p, hsa-miR-3941, hsa-miR-24-3p, hsa-miR-296-3p, hsa-miR-3678-3p, hsa-miR-4677-3p, hsa-miR-15b-5p, hsa-miR-628-3p, hsa-miR-133a-5p, hsa-miR-382-3p, hsa-miR-877-3p, hsa-miR-26b-5p, hsa-miR-34c-5p, hsa-miR-873-5p, hsa-miR-6754-3p, hsa-miR-17-5p, hsa-miR-940, hsa-miR-8071, hsa-miR-5680, hsa-miR-8085, hsa-miR-320b, hsa-miR-590-5p,
hsa-miR-491-3p, hsa-miR-374b-3p, hsa-miR-135a-5p, hsa-miR-6806-5p, hsa-miR-7977, hsa-miR-6835-5p, hsa-miR-325, hsa-miR-548ad-5p, hsa-miR-145-3p, hsa-miR-6511b-5p, hsa-miR-138-5p, hsa-miR-1264, hsa-miR-33a-5p, hsa-miR-1255a, hsa-miR-222-3p, hsa-miR-1263, hsa-miR-4510, hsa-miR-548o-5p, hsa-miR-548ab, hsa-miR-6734-5p, hsa-miR-93-3p, hsa-miR-4484, hsa-miR-4271, hsa-miR-219b-3p, hsa-miR-6766-5p,
hsa-miR-548d-5p, hsa-miR-670-3p, hsa-miR-185-5p, hsa-miR-4777-3p, hsa-miR-1255b-5p, hsa-miR-29b-3p, hsa-miR-514b-5p, hsa-miR-219a-2-3p, hsa-miR-4722-5p, hsa-miR-548am-5p, hsa-miR-3619-3p, hsa-miR-548l, hsa-miR-1179, hsa-miR-6132, hsa-miR-34a-3p, hsa-miR-196a-3p, hsa-miR-548az-5p, hsa-miR-200b-5p, hsa-miR-3120-5p, hsa-miR-429, hsa-miR-29a-3p, hsa-miR-126-5p, hsa-miR-5688, hsa-miR-6882-3p, hsa-miR-2277-3p,
hsa-miR-148a-5p, hsa-miR-3160-3p, hsa-miR-5587-3p, hsa-miR-4700-5p, hsa-miR-6516-5p, hsa-miR-6793-5p, hsa-miR-5186, hsa-miR-4755-5p, hsa-miR-485-5p, hsa-miR-4446-5p, hsa-miR-4266, hsa-miR-663a, hsa-miR-513c-5p, hsa-miR-548n, hsa-miR-320c, hsa-miR-578, hsa-miR-92a-1-5p, hsa-miR-328-3p, hsa-miR-1324, hsa-miR-3187-5p, hsa-miR-335-3p, hsa-miR-4714-5p, hsa-miR-548ap-5p, hsa-miR-1228-3p, hsa-miR-423-5p,
hsa-miR-1343-3p, hsa-miR-3910, hsa-miR-519a-3p, hsa-miR-100-3p, hsa-miR-7853-5p, hsa-miR-1286, hsa-miR-1248, hsa-miR-27a-3p, hsa-miR-579-3p, hsa-miR-4514, hsa-miR-6852-3p, hsa-miR-548c-5p, hsa-miR-221-3p, hsa-miR-6783-3p, hsa-miR-1279, hsa-miR-144-3p, hsa-miR-6510-5p, hsa-miR-7111-5p, hsa-miR-129-2-3p, hsa-miR-3622a-5p, hsa-miR-21-5p, hsa-miR-374b-5p, hsa-miR-4721, hsa-miR-1910-3p, hsa-miR-548aj-5p,
hsa-miR-6878-5p, hsa-miR-4468, hsa-miR-495-3p, hsa-miR-6757-5p, hsa-miR-3918, hsa-miR-625-5p, hsa-miR-520f-3p, hsa-miR-608, hsa-miR-518c-3p, hsa-miR-8055, hsa-miR-302c-3p, hsa-miR-4731-3p, hsa-miR-186-5p, hsa-miR-1294, hsa-miR-652-3p, hsa-miR-3173-3p, hsa-miR-6803-5p, hsa-miR-4438, hsa-miR-654-5p, hsa-miR-124-3p, hsa-miR-487b-3p, hsa-miR-193b-3p, hsa-miR-6077, hsa-miR-598-3p, hsa-miR-3133,
hsa-miR-4524a-3p, hsa-miR-6781-5p, hsa-miR-517-5p, hsa-miR-7-2-3p, hsa-miR-619-5p, hsa-miR-6719-3p, hsa-miR-512-3p, hsa-miR-4516, hsa-miR-192-3p, hsa-miR-655-5p, hsa-miR-135b-5p, hsa-miR-599, hsa-miR-661, hsa-miR-516a-3p, hsa-miR-6811-3p, hsa-miR-5006-3p, hsa-miR-195-3p, hsa-miR-3671, hsa-miR-3159, hsa-miR-5703, hsa-miR-107, hsa-miR-6780b-5p, hsa-miR-564, hsa-miR-4744, hsa-miR-4270,
hsa-miR-548a-5p, hsa-miR-423-3p, hsa-miR-6769b-5p, hsa-miR-3908, hsa-miR-3942-5p, hsa-miR-152-3p, hsa-miR-6811-5p, hsa-miR-29b-2-5p, hsa-miR-590-3p, hsa-miR-550a-5p, hsa-miR-3619-5p, hsa-miR-4450, hsa-miR-548ak, hsa-miR-4646-3p, hsa-miR-135b-3p, hsa-miR-362-3p, hsa-miR-143-5p, hsa-miR-195-5p, hsa-miR-650, hsa-miR-3940-5p, hsa-miR-376a-3p, hsa-miR-181b-2-3p, hsa-miR-548c-3p, hsa-miR-7703, hsa-miR-5685,
hsa-miR-6165, hsa-miR-212-3p, hsa-miR-6794-5p, hsa-miR-4650-5p, hsa-miR-6512-3p, hsa-miR-583, hsa-miR-4289, hsa-miR-5590-5p, hsa-miR-4703-5p, hsa-miR-431-5p, hsa-miR-4528, hsa-miR-137-3p, hsa-miR-6074, hsa-miR-5193, hsa-miR-548ar-5p, hsa-miR-33b-5p, hsa-miR-508-5p, hsa-miR-520a-3p, hsa-miR-4709-5p, hsa-miR-759, hsa-miR-550a-3-5p, hsa-miR-548w, hsa-miR-548y, hsa-miR-6131, hsa-miR-603,
hsa-miR-7110-5p, hsa-miR-4279, hsa-miR-486-5p, hsa-miR-10b-5p, hsa-let-7f-5p, hsa-miR-3660, hsa-miR-412-3p, hsa-miR-194-3p, hsa-miR-3166, hsa-miR-6722-3p, hsa-miR-373-3p, hsa-miR-30c-5p, hsa-miR-6758-5p, hsa-miR-214-3p, hsa-miR-3192-5p, hsa-miR-494-3p, hsa-miR-7162-5p, hsa-miR-208b-5p, hsa-miR-1825, hsa-miR-5694, hsa-miR-6746-5p, hsa-miR-421, hsa-miR-548h-5p, hsa-miR-377-3p, hsa-miR-889-5p,
hsa-miR-3691-3p, hsa-miR-541-3p, hsa-miR-28-5p, hsa-miR-6821-5p, hsa-miR-6825-5p, hsa-miR-4785, hsa-miR-6843-3p, hsa-miR-130a-5p, hsa-miR-5702, hsa-miR-204-3p, hsa-miR-149-5p, hsa-miR-218-5p, hsa-let-7e-5p, hsa-miR-323a-3p, hsa-miR-32-5p, hsa-miR-20a-5p
